BRD3
Homo sapiens, miEAA, miRTarBase mature

microRNAs (20):
hsa-miR-192-5p, hsa-miR-4659b-3p, hsa-miR-6875-3p, hsa-miR-144-5p, hsa-miR-200a-3p, hsa-miR-8064, hsa-miR-183-3p, hsa-miR-487a-3p, hsa-miR-4795-3p, hsa-miR-4778-3p, hsa-miR-627-3p, hsa-miR-4659a-3p, hsa-miR-3140-3p, hsa-miR-154-3p, hsa-miR-26b-5p, hsa-miR-129-5p, hsa-miR-141-3p, hsa-miR-4680-3p, hsa-miR-3658, hsa-miR-6885-3p
